Organism: Homo sapiens
Source: miEAA, GO Annotations indirect mature

microRNAs (190):
hsa-miR-4676-3p, hsa-miR-4500, hsa-miR-4467, hsa-miR-1910-5p, hsa-miR-1273h-5p, hsa-miR-507, hsa-let-7i-5p, hsa-miR-375-3p, hsa-miR-758-3p, hsa-miR-30c-2-3p, hsa-miR-6513-5p, hsa-miR-3680-3p, hsa-miR-5007-5p, hsa-miR-642a-3p, hsa-miR-450b-5p, hsa-miR-4639-5p, hsa-miR-455-3p, hsa-miR-4779, hsa-miR-149-5p, hsa-miR-1908-3p, hsa-miR-187-5p, hsa-let-7g-5p, hsa-miR-6769a-3p, hsa-miR-4756-3p, hsa-miR-4510,
hsa-miR-22-3p, hsa-miR-3622b-3p, hsa-miR-7106-5p, hsa-miR-636, hsa-miR-31-5p, hsa-miR-1208, hsa-miR-8064, hsa-miR-892c-3p, hsa-miR-5587-5p, hsa-miR-499b-3p, hsa-miR-1249-5p, hsa-miR-98-5p, hsa-miR-1199-3p, hsa-miR-10a-5p, hsa-miR-485-5p, hsa-miR-6801-3p, hsa-miR-1301-3p, hsa-miR-3121-5p, hsa-miR-4269, hsa-miR-124-3p, hsa-miR-557, hsa-miR-670-3p, hsa-let-7f-5p, hsa-miR-6072, hsa-miR-4715-3p,
hsa-miR-6788-5p, hsa-miR-377-5p, hsa-miR-500a-5p, hsa-miR-1205, hsa-miR-1911-3p, hsa-miR-6127, hsa-let-7b-5p, hsa-miR-615-3p, hsa-miR-423-5p, hsa-miR-4758-5p, hsa-miR-335-3p, hsa-miR-4478, hsa-miR-19b-2-5p, hsa-miR-452-5p, hsa-miR-2278, hsa-miR-151b, hsa-miR-6799-5p, hsa-miR-6129, hsa-miR-1910-3p, hsa-miR-16-5p, hsa-miR-19b-1-5p, hsa-miR-6797-5p, hsa-miR-6511b-5p, hsa-miR-92b-3p, hsa-miR-4524a-3p,
hsa-miR-4749-3p, hsa-miR-1-3p, hsa-miR-30e-3p, hsa-miR-218-5p, hsa-miR-3913-5p, hsa-miR-421, hsa-miR-4745-3p, hsa-miR-6516-5p, hsa-miR-221-5p, hsa-miR-3919, hsa-miR-4458, hsa-miR-1538, hsa-miR-3122, hsa-miR-6740-5p, hsa-let-7d-5p, hsa-miR-499a-3p, hsa-miR-4709-5p, hsa-miR-329-3p, hsa-miR-6133, hsa-miR-3689c, hsa-miR-133b, hsa-miR-133a-3p, hsa-miR-503-5p, hsa-miR-4728-5p, hsa-miR-17-3p,
hsa-miR-19a-5p, hsa-miR-6891-3p, hsa-miR-8072, hsa-miR-4468, hsa-miR-26b-5p, hsa-miR-376a-3p, hsa-miR-450a-1-3p, hsa-miR-4797-5p, hsa-miR-6790-5p, hsa-miR-518a-5p, hsa-miR-4756-5p, hsa-miR-3927-3p, hsa-miR-6785-5p, hsa-miR-4645-5p, hsa-miR-3622a-3p, hsa-miR-3929, hsa-miR-6130, hsa-miR-4692, hsa-miR-10b-5p, hsa-miR-6883-5p, hsa-miR-1238-5p, hsa-miR-7160-5p, hsa-miR-6779-5p, hsa-miR-642b-3p, hsa-miR-30b-3p,
hsa-miR-8081, hsa-miR-4710, hsa-miR-2113, hsa-miR-5582-5p, hsa-miR-3157-5p, hsa-miR-30a-5p, hsa-miR-4733-3p, hsa-miR-3960, hsa-miR-6511a-5p, hsa-miR-494-3p, hsa-miR-3689b-3p, hsa-miR-6765-3p, hsa-miR-3689a-3p, hsa-miR-328-3p, hsa-miR-6715b-5p, hsa-miR-149-3p, hsa-miR-4451, hsa-miR-4481, hsa-miR-4673, hsa-let-7a-5p, hsa-miR-6780a-5p, hsa-miR-887-5p, hsa-miR-4739, hsa-miR-1321, hsa-miR-99b-5p,
hsa-miR-151a-5p, hsa-miR-141-5p, hsa-miR-4742-3p, hsa-miR-155-5p, hsa-miR-3166, hsa-miR-186-5p, hsa-miR-4514, hsa-miR-6810-3p, hsa-miR-627-3p, hsa-miR-6507-3p, hsa-miR-129-5p, hsa-miR-6086, hsa-miR-6840-3p, hsa-miR-4767, hsa-let-7e-5p, hsa-miR-6089, hsa-miR-4745-5p, hsa-miR-6811-5p, hsa-miR-362-3p, hsa-miR-335-5p, hsa-miR-4658, hsa-miR-7855-5p, hsa-let-7c-5p, hsa-miR-186-3p, hsa-miR-665,
hsa-miR-452-3p, hsa-miR-30c-1-3p, hsa-miR-148b-3p, hsa-miR-6499-3p, hsa-miR-30d-3p, hsa-miR-1827, hsa-miR-4649-3p, hsa-miR-8073, hsa-miR-4279, hsa-miR-527, hsa-miR-3184-5p, hsa-miR-6884-5p, hsa-miR-6831-5p, hsa-miR-30a-3p, hsa-miR-591

microRNA set: cilium movement (GO:0003341)
